GAD Gene-Disease Associations
Organism: Homo sapiens
Source: Harmonizome
Gene-disease associations curated from genetic association studies

## response to diuretic therapy
disease cluster belonging to disease group pharmacogenomic (Genetic Association Database)
Genes: FRS2, LYZ, YEATS4

## cervical intraepithelial neoplasia; cervical neoplasm; neoplasm invasiveness; papillomavirus infections; uterine cervical neoplasms
disease cluster belonging to disease group cancer (Genetic Association Database)
Genes: IL10

## cardiovascular diseases; obesity; overweight
disease cluster belonging to disease group cardiovascular (Genetic Association Database)
Genes: PPARGC1A

## bone density; height; pth; pyridinoline, urinary
disease cluster belonging to disease group metabolic (Genetic Association Database)
Genes: PTH1R

## carcinoma, squamous cell; esophageal neoplasms; helicobacter infections
disease cluster belonging to disease group cancer (Genetic Association Database)
Genes: PTGS2

## drug toxicity; leukemia, myelogenous, chronic, bcr-abl positive
disease cluster belonging to disease group pharmacogenomic (Genetic Association Database)
Genes: SLC22A1

## male breast cancer
Genes: CYP17A1

## subcutaneous fat accumulation
disease cluster belonging to disease group other (Genetic Association Database)
Genes: ADRB2

## blood flow; vascular response; oxidative stress; nitirc oxide production; nitric oxide-mediated effect on resistance vessels
disease cluster belonging to disease group cardiovascular (Genetic Association Database)
Genes: NOS3

## unresolved loss or trauma
disease cluster belonging to disease group unknown (Genetic Association Database)
Genes: SLC6A4

## coronary artery disease; disease susceptibility; myocardial infarction
disease cluster belonging to disease group cardiovascular (Genetic Association Database)
Genes: MMP1, MMP10, MMP2, MMP3, MMP9

## cerebral ischemic events
disease cluster belonging to disease group neurological (Genetic Association Database)
Genes: GJA5

## hepatitis c; iron overload; porphyria cutanea tarda
disease cluster belonging to disease group infection (Genetic Association Database)
Genes: HFE

## coronary artery disease; restenosis
disease cluster belonging to disease group cardiovascular (Genetic Association Database)
Genes: MMP9

## hiv-rna and cellular hiv-dna levels
disease cluster belonging to disease group infection (Genetic Association Database)
Genes: SDC1

## cardiomyopathy, hypertrophic; hypertrophy, left ventricular; tachycardia, ventricular
disease cluster belonging to disease group cardiovascular (Genetic Association Database)
Genes: MYBPC3, MYH7, TNNI3, TNNT2

## autoimmune diseases; infection
disease cluster belonging to disease group immune (Genetic Association Database)
Genes: MBL2

## anthracosis; tuberculosis, pulmonary
disease cluster belonging to disease group unknown (Genetic Association Database)
Genes: TNF

## bone density; fractures; osteocalcin
disease cluster belonging to disease group metabolic (Genetic Association Database)
Genes: KL

## cerebral palsy; hemiplegia
disease cluster belonging to disease group unknown (Genetic Association Database)
Genes: F2, F5

## bone density; spondylosis, lumbar
disease cluster belonging to disease group metabolic (Genetic Association Database)
Genes: KL, WRN

## breast neoplasms; venous thromboembolism
disease cluster belonging to disease group cancer (Genetic Association Database)
Genes: CYP2D6, ESR1, ESR2

## neurotoxicity syndromes; precursor cell lymphoblastic leukemia-lymphoma
disease cluster belonging to disease group cancer (Genetic Association Database)
Genes: ABCB1, ABCG2

## diabetes mellitus; diabetes mellitus, insulin-dependent; diabetes mellitus, type 1
disease cluster belonging to disease group unknown (Genetic Association Database)
Genes: ALDH2

## cirrhosis; liver cancer; hepatitis c, chronic
disease cluster belonging to disease group cancer (Genetic Association Database)
Genes: COMT, CYP17A1, SRD5A2

## alcohol withdrawal delirium; alcohol withdrawal seizures
disease cluster belonging to disease group chemdependency (Genetic Association Database)
Genes: SLC6A3

## diabetes mellitus, type 2; diabetic nephropathies; diabetic neuropathies; hyperhomocysteinemia
disease cluster belonging to disease group metabolic (Genetic Association Database)
Genes: MTHFR

## heart failure; myocardial infarction
disease cluster belonging to disease group cardiovascular (Genetic Association Database)
Genes: ACE, ADRB1, ADRB2, VEGFA

## breast neoplasms; fibroadenoma
disease cluster belonging to disease group cancer (Genetic Association Database)
Genes: PRL, PRLR

## lymphoma, b-cell; neutropenia; recurrence
disease cluster belonging to disease group cancer (Genetic Association Database)
Genes: FCGR2A, FCGR3A

